DU-4475
Homo sapiens, Harmonizome dataset GDSC Cell Line Gene Expression Profiles

disease: ductal carcinoma (Cell Line Ontology, CLO_0002842)

Set type: cell line
Association: gene-cell line associations by differential expression of gene across cell lines
Measurement: gene expression by microarray

High expression (301):
KIR2DL1, KIR3DL1, HOXA7, GABRA1, KIR2DS5, CA6, CACNA1S, DKK4, CYP17A1, RASGRF1, ASPSCR1, KIR2DL2, KIR2DL3, SLCO3A1, SERPINI1, CST2, KIR2DS2, SMYD2, ADAMTSL2, CST1, VDAC1, KIR3DL3, MGST2, KIR2DL5A, FGL2,
FGF1, KIR2DS3, BEAN1, PPP2CA, SEC14L4, CCL25, SOX30, DISC1, BCOR, FZD10, ADAMTS8, POGK, SCLY, AATF, SLC1A5, GLS2, KIR2DS4, CST4, UCK2, TNFRSF4, PROX1, KIAA0040, APOC2, MAOB, ACSL6,
VIP, ATP6V0A4, ADAM19, PNMT, PCSK6, ESRRG, CYP3A7, KIR3DL2, CNOT6, WFS1, CPLX3, CD5, ACYP1, DLX4, ATP6V0E2, MSRB2, CKLF, CORO1B, IQCH, EIPR1, SFXN1, PPP2R5A, CDKN1C, PLXNA2, RPA2,
GRM8, TRA, MKRN3, GNG4, BOLA1, MYH7B, FAHD2A, GOLIM4, DEDD, MAPK9, FAM20B, MAGI1, APOC4, DNASE1, RAB4A, ALDH4A1, HES2, ANKH, PTPRE, FANCL, ABCA4, MRPS30, SATB2, DBH, SBSPON,
CALML3, COMP, LMO4, KIR2DS1, SH3YL1, PEPD, ANKRD36B, SMYD3, BAIAP3, BUB3, PTPRN2, GRIP2, CREG1, BGLAP, SCGB1D2, PARP12, FGF9, ALPI, SUSD6, PSEN2, RIBC2, DNAJC17, LPL, STXBP6, MXRA7,
AMOT, TCF7, IL17RB, HCN2, RUSC1, L1TD1, RGS14, SRP9, TNXB, KIF21B, RGS11, USP6NL, SORL1, ACTN4, TCP11, MYT1, SCML1, METTL9, ALLC, HSPA12A, B3GAT1, IL23A, MKI67, MSX1, MUM1,
SLC18A1, RAP1GDS1, ZC3H11A, SKP1, OBSCN, CST3, COLEC11, HIPK2, RCOR3, NEK2, CRYZ, GNAI1, BRD7, ADIPOR1, AP3B2, STX6, STRA6, BTG1, SPIDR, ABHD2, SEMA4C, KCNJ5, GSE1, HBA1, CALML5,
PCCA, INHBB, HBA2, SLC24A3, CDK5RAP2, OXR1, SLC5A2, FASLG, SPTBN4, ST7, CRYBA2, TRAPPC12, ZNF669, ZBTB18, CACNA1F, DLX2, RHBG, AKT3, PAQR4, ARG2, ZNF232, PPP1R26, TCEAL1, PCSK1, SPOCK2,
LGI2, ST14, HSD17B1, ABCD1, PCBP3, EDN3, PARD6A, BCL2A1, SYK, TEX11, USP20, IFT81, CCDC92, NENF, CORO2B, DPM3, PEMT, CILK1, CYP3A43, AMZ2, RAB15, TTC9, ZDHHC13, CMKLR1, C5,
PBOV1, CSPG5, CLCN4, RAB28, LOC647070, CDC42SE1, EPHB6, HDAC4, LHFPL6, TSPAN32, KRTAP5-9, MYRIP, STARD3, ABCB1, ARAP3, GAL3ST1, PPP1R9A, WDR37, WSB2, UBL3, NRN1, PRPS2, THOC7, ACTR5, PLXNB3,
PRCC, LINC00869, ZAP70, KCTD9, MYCT1, RAB26, HAGH, PRKCA, CPLX2, VPS54, F12, SLC30A1, CCNE2, ADRA2C, FBXO31, HSPA5, CYB5A, SMR3A, ASCC1, CCDC87, FPGT, AP4M1, USH2A, GZMA, BSN,
CACYBP, ABHD6, PTK2, SKAP1, BMAL1, ICOS, HGFAC, SMAD5, SOX13, ABO, PMVK, NOTCH1, CHRM2, PFDN2, LGALS13, LTK, SYP, DNAJC9, CDC42BPA, CTLA4, GINS2, CCL23, RFC2, SYT1, VAMP2,
SMARCA2

Low expression (231):
MAP2K4 MRPL35 AHSA1 NCOA3 CTH PALS1 CSNK2A2 MDN1 EDA AMOTL2 PHGDH MRPL28 GEMIN4 AAMP TGFBRAP1 UBR2 AOC2 CTNNBL1 ZNF157 HSPA1A VPS35 HRH4 BNIP3 ANXA1 PFKM
UROD SCAND2P ARHGAP10 FAM13A SCAMP2 CNOT1 HRK LAIR1 PLEKHO2 BMPR1A TYW2 RRP12 RTEL1 CCNI NPC1 SLC9A8 ZNF430 KCTD20 EFNA4 ANKS1A LTBP1 RPL23AP7 TACC2 TFIP11 IPO8
LAP3 NOS1 KCND2 HOXD1 RIOK3 ZPR1 NUP93 MGA DDX10 ZNF253 FAT4 ZFHX3 STK38 DYNC2H1 KHNYN VPS13B PBXIP1 PHOX2B RBL2 PIGG CLP1 MON2 KIAA0485 MRPS18B PPIL2
REXO2 MRPS18A ATP12A PTX3 PEX3 KATNB1 BDH2 WDR46 THOC6 AKR1B1 OR7E47P BAZ1A OLFML1 FUT2 DGCR2 TRIP6 USP5 COMMD1 TTC4 MAN2B1 TARBP2 COASY IL13RA1 BICC1 CCDC6
DIMT1 PARP6 TGIF2 ZNF273 GPR15 TECPR2 ANXA10 NAGPA NPR3 TPK1 MMP25 TPTE IRF9 ZNF586 RRP9 CTDSP2 ACOT8 GAN B4GALT1 CTRL RNF17 TJAP1 ACOX3 ASXL1 CILP
PTHLH HIBCH SH3BGRL EPN1 TMEM163 PCTP WLS GNG12 GATB THAP3 NEUROD6 CBS NOTCH2 AMIGO2 ITSN1 CSNK1G1 QKI IFT52 SIDT2 GOSR2 TGFBR3 POLR1C CITED2 TTF2 GSTCD
INA ZNF202 BTRC ECM2 LDHB PSG9 MARCKS RB1 EEF1D CDC40 ZNF264 MRPL46 TOP1 TUBG2 GTF2H1 NSFL1C NOL6 FHIP2B PDPR IFI44 EEF1AKMT3 POLR3D CLIC4 RETSAT SPRY1
CD164 TRAF3IP2 SGMS1 SPP1 SLC6A5 WAPL RAB31 PCOLCE2 KCNE1 SYNM NR3C1 FTSJ3 DROSHA GFOD3P SLC35D1 DAPK1 RDX NTNG1 STK4 GLDC PSMB10 DDX3Y ENTPD7 ALG8 ZNF606
TXK SMPDL3A SLC35C1 MITF DNMBP PRMT3 CPS1 OSBPL7 DGKD SRP19 PSTPIP2 RAMP3 CREB3L2 LOC390998 HLA-DMA SNX3 GMPR2 POLR2C SLC15A1 COL15A1 PPP4R3B ACP3 TIMM10 ALG3 TEX261
CDK5RAP1 TNS1 SURF1 DDX27 TSLIG3A ZSCAN18
